Gene group: BCH domain containing 
Species: Homo sapiens
Database: HGNC gene groups
Identifier: HGNC group 1299

Members (7):
- ARHGAP1 (Rho GTPase activating protein 1)
- ARHGAP8 (Rho GTPase activating protein 8)
- ATCAY (ATCAY kinesin light chain interacting caytaxin)
- BNIP2 (BCL2 interacting protein 2)
- BNIPL (BCL2 interacting protein like)
- GDAP2 (ganglioside induced differentiation associated protein 2)
- PRUNE2 (prune homolog 2 with BCH domain)
